Organism: Homo sapiens
Source: Harmonizome dataset COMPARTMENTS Text-mining Protein Localization Evidence Scores
Set type: cellular component
Association: protein-cellular component associations from automated text-mining of biomedical literature
Measurement: association by text-mining

Genes (213):
COIL, CBS, REM2, SMN2, FBLL1, SMN1, SRSF2, DDX20, NPAT, WRAP53, GEMIN4, NOP10, STRAP, HINFP, PHAX, GEMIN5, USPL1, GEMIN6, NHP2, CPSF2, SNU13, REM1, ZPR1, LSM11, MAPT,
ANKS1B, GEMIN7, FRG1, CASP8AP2, GMIP, LSM10, DKC1, LCP2, SNRPD1, CDK2, SLBP, SNRPD2, NUCLEOLIN, GEMIN8, GEM, B3GNT5, NOP58, TAF9, ARIH1, SIRAL1, CSTF2, TARDBP, CLPSL1, SART3, GARIN3,
LAT, MPHOSPH10, SF3A1, MVD, DCK, KIF9, FUS, PIAS4, RRAD, RD3, GMNN, TERT, WDR20, PAG1, RPP38, STX8, EML1, PML, INTS4, COBLL1, NOP56, RBM28, PRPF6, BLNK, PPM1G,
RRM1, POP4, RAP2B, C2CD4A, SNUPN, SAR1A, LAT2, C2CD4B, RHEBL1, SNHG29, ASPSCR1, TENT4B, SRRT, IGH, POLI, SF3A2, BRWD1, XPO1, UBL5, PSPC1, ARF3, MAL, DDX42, RAB1B, RRM2,
SYMPK, ZNF638, SHQ1, GSK3A, SYK, H4C8, H4C15, H4C1, H4C2, H4C3, H4C5, H4C4, H4C12, H4C11, H4C9, H4C13, H4C14, H4C6, H4C16, RNMT, RAC2, POLR2F, YTHDC1, EWSR1, POLR2L,
KHDRBS1, CALM3, LSG1, CALM1, CALM2, HNRNPM, ABCF2, RASD1, PHF1, IGLV3-9, TAF6, NOLC1, RPP14, HNRNPC, CCNH, CSK, PCNA, RPP21, HNRNPU, HIPK2, PA2G4, HRAS, LCK, SP100, WBP11,
P3H4, AMIGO2, ATXN1, HNRNPDL, TRIM22, TP53, UBE2M, NRAS, RAB40AL, PXDN, NFAT5, DDX46, WNT8B, JUN, UBTF, VRK2, GP6, CPSF3, CPSF1, POLR2I, PLLP, MX1, KRAS, AK6, SERPINA2,
LYN, PSPH, CTNNBL1, SLC29A1, SMS, KCNK6, POLR1A, TOPORS, CASP3, AKR7A2, TOP1, BCR, CCN1, DAXX, PARN, SRC, MYBBP1A, DDX47, KCNG1, PABPN1, VAV1, PQBP1, SMARCA4, HIPK3, DDX24,
EFTUD2, MIR221, RBM14, ITGA2, UBE2L3, GRB2, LSM14A, PLCG1, FOSB, CACYBP, CDK7, CD1E, PSIP1

Gene set: cajal body
A class of nuclear body, first seen after silver staining by Ramon y Cajal in 1903, enriched in small nuclear ribonucleoproteins, and certain general RNA polymerase II transcription factors; ultrastructurally, they appear as a tangle of coiled, electron-dense threads roughly 0.5 micrometers in diameter; involved in aspects of snRNP biogenesis; the protein coilin serves as a marker for Cajal bodies. Some argue that Cajal bodies are the sites for preassembly of transcriptosomes, unitary particles involved in transcription and processing of RNA. (Gene Ontology, GO_0015030)
